Set: nBAF complex
Species: Homo sapiens
Database: Harmonizome dataset GO Cellular Component Annotations 2025
Description: A SWI/SNF-type complex that is found in post-mitotic neurons, and in human contains actin and proteins encoded by the ARID1A/BAF250A or ARID1B/BAF250B, SMARCD1/BAF60A, SMARCD3/BAF60C, SMARCA2/BRM/BAF190B, SMARCA4/BRG1/BAF190A, SMARCB1/BAF47, SMARCC1/BAF155, SMARCE1/BAF57, SMARCC2/BAF170, DPF1/BAF45B, DPF3/BAF45C, ACTL6B/BAF53B genes. The nBAF complex along with CREST plays a role regulating the activity of genes essential for dendrite growth. (Gene Ontology, GO_0071565)
Link: http://amigo.geneontology.org/amigo/term/GO:0071565
Set type: cellular component
Association: gene-cellular component associations from curated gene annotations
Measurement: association by literature curation

Genes (15):
ACTL6B ARID1A ARID1B DPF1 DPF2 DPF3 POTEF SMARCA2 SMARCA4 SMARCB1 SMARCC1 SMARCC2 SMARCD1 SMARCD3 SMARCE1
